Organism: Drosophila melanogaster
Source: Gene Ontology annotations
Aspect: molecular function
Evidence codes: ISS sequence or structural similarity

Genes annotated directly (1):
- GstS1 (Glutathione S transferase S1): enables, ISS

GO term: prostaglandin-D synthase activity
Catalysis of the reaction: prostaglandin H(2) = prostaglandin D(2).
Identifier: GO:0004667
Parent terms: is a intramolecular oxidoreductase activity
